# long-chain fatty acid-CoA ligase activity

Organism: Mus musculus
Source: Gene Ontology annotations
Aspect: molecular function
Evidence codes: EXP inferred from experiment; IBA biological aspect of ancestor; IDA direct assay; IEA electronic annotation; IMP mutant phenotype; ISO sequence orthology; ISS sequence or structural similarity; TAS traceable author statement

Catalysis of the reaction: a long-chain fatty acid + ATP + CoA = a long-chain fatty acyl-CoA + AMP + diphosphate. A long-chain fatty acid has an aliphatic tail containing 13 to 22 carbons.

Genes annotated directly (15):
- Acsbg1 (acyl-CoA synthetase bubblegum family member 1): enables, EXP PMID:11112418; EXP PMID:14516277; IEA; ISS; 3 more
- Acsbg2 (acyl-CoA synthetase bubblegum family member 2): enables, IDA PMID:16371355; IEA; ISS; IBA; 2 more
- Acsbg3 (acyl-CoA synthetase bubblegum family member 3): enables, IEA
- Acsl1 (acyl-CoA synthetase long-chain family member 1): enables, IMP (part of fatty acid biosynthetic process; has input linoleate) PMID:34813948; IEA; ISS; ISO
- Acsl3 (acyl-CoA synthetase long-chain family member 3): enables, IEA; ISS; IBA; ISO
- Acsl4 (acyl-CoA synthetase long-chain family member 4): enables, IDA (has input icosa-5,8,11,14-tetraenoic acid) PMID:23159612; IEA; ISS; ISS (part of positive regulation of ferroptosis); 6 more
- Acsl5 (acyl-CoA synthetase long-chain family member 5): enables, IMP PMID:22633490; IEA; ISS; ISO
- Acsl6 (acyl-CoA synthetase long-chain family member 6): enables, IDA PMID:12767919; IEA; ISS; ISO
- Acsm1 (acyl-CoA synthetase medium-chain family member 1): enables, IEA; ISO; ISS PMID:11470804
- Slc27a1 (solute carrier family 27 (fatty acid transporter), member 1): enables, IDA PMID:12235169; TAS PMID:15464426; IEA
- Slc27a2 (solute carrier family 27 (fatty acid transporter), member 2): enables, IDA PMID:12048192; TAS PMID:15464426; IMP PMID:20530735; IEA; 2 more
- Slc27a3 (solute carrier family 27 (fatty acid transporter), member 3): enables, TAS PMID:15464426; IEA; ISS; IBA; 1 more
- Slc27a4 (solute carrier family 27 (fatty acid transporter), member 4): enables, IDA PMID:11404000; TAS PMID:15464426; IDA PMID:15653672; IDA PMID:17062637; 2 more
- Slc27a5 (solute carrier family 27 (fatty acid transporter), member 5): enables, TAS PMID:15464426; IEA; IBA
- Slc27a6 (solute carrier family 27 (fatty acid transporter), member 6): enables, TAS PMID:15464426; IEA; IBA

Identifier: GO:0004467
Synonyms: long-chain acyl-CoA synthetase activity; long-chain-fatty-acid-CoA ligase activity; long-chain-fatty-acyl-CoA synthetase activity
Parent terms: is a fatty acid-CoA ligase activity
Child terms with annotated genes: arachidonate-CoA ligase activity (11); palmitoyl-CoA ligase activity (2); oleoyl-CoA ligase activity (4)
